Phenotype: negative regulation of oxidative stress-induced intrinsic apoptotic signaling pathway
Species: Danio rerio
Database: ZFIN single-gene phenotypes, by affected structure or process
Description: Any process that stops, prevents or reduces the frequency, rate or extent of an oxidative stress-induced intrinsic apoptotic signaling pathway.
Identifier: GO:1902176
Synonyms: down regulation of intrinsic apoptotic signaling pathway in response to oxidative stress; down-regulation of intrinsic apoptotic signaling pathway in response to oxidative stress; downregulation of intrinsic apoptotic signaling pathway in response to oxidative stress; negative regulation of intrinsic apoptotic signaling pathway in response to oxidative stress
Parent terms: is a regulation of oxidative stress-induced intrinsic apoptotic signaling pathway; is a negative regulation of intrinsic apoptotic signaling pathway
Regulates: negatively regulates intrinsic apoptotic signaling pathway in response to oxidative stress
Aspect: biological process

Genes whose perturbation gives this phenotype (1):
- cerkl (CERK like autophagy regulator): (disrupted) WT + MO3-cerkl ZDB-PUB-140513-139
